# protein-energy malnutrition

Organism: Homo sapiens
Source: Alliance of Genome Resources disease annotations
Evidence codes: IEA electronic annotation

A nutritional deficiency disease that is characterized by inadequate dietary protein and calories, which can have profound systemic effects including decreased metabolism, altered tissue distribution, compromised immunity, and impaired growth, and has material basis in dietary deprivation.

Associated genes (5):
- ALB (albumin): marker via orthology, IEA based on Alb (Rno)
- BTG1 (BTG anti-proliferation factor 1): marker via orthology, IEA based on Btg1 (Rno)
- COX4I1 (cytochrome c oxidase subunit 4I1): marker via orthology, IEA based on Cox4i1 (Rno)
- CYP19A1 (cytochrome P450 family 19 subfamily A member 1): marker via orthology, IEA based on Cyp19a1 (Rno)
- LIPC (lipase C, hepatic type): implicated via orthology, IEA based on Lipc (Rno)

Identifier: DOID:11801
Synonyms: protein calorie malnutrition; protein-energy malnutritions
Parent terms: is a nutritional deficiency disease; is a Protein Deficiency
